PMC3196688-1755-8794-4-71-S3.DOC-0-signaling AT Up
Homo sapiens, Enrichr library Rummagene signatures

Study: PMC3196688
Set type: gene sets mined from supplementary tables of open-access papers
Resource: https://rummagene.com/

Labelled up (138):
- SRC (SRC proto-oncogene, non-receptor tyrosine kinase)
- LILRA6 (leukocyte immunoglobulin like receptor A6)
- PRDM8 (PR/SET domain 8)
- CHGA (chromogranin A)
- CXCL3 (C-X-C motif chemokine ligand 3)
- IL1RN (interleukin 1 receptor antagonist)
- LILRA4 (leukocyte immunoglobulin like receptor A4)
- MPZL1 (myelin protein zero like 1)
- P2RY6 (pyrimidinergic receptor P2Y6)
- TGFA (transforming growth factor alpha)
- PTGS2 (prostaglandin-endoperoxide synthase 2)
- CCL3 (C-C motif chemokine ligand 3)
- SERPINA1 (serpin family A member 1)
- S100A9 (S100 calcium binding protein A9)
- SP6 (Sp6 transcription factor)
- SAA2 (serum amyloid A2)
- ZP3 (zona pellucida glycoprotein 3)
- MRGPRX2 (MAS related GPR family member X2)
- NLRP3 (NLR family pyrin domain containing 3)
- BCL2A1 (BCL2 related protein A1)
- LILRA3 (leukocyte immunoglobulin like receptor A3)
- CYP27B1 (cytochrome P450 family 27 subfamily B member 1)
- LILRB2 (leukocyte immunoglobulin like receptor B2)
- IRAK2 (interleukin 1 receptor associated kinase 2)
- CXCL6 (C-X-C motif chemokine ligand 6)
- NRP2 (neuropilin 2)
- SLAMF7 (SLAM family member 7)
- ADORA2A (adenosine A2a receptor)
- CXCL2 (C-X-C motif chemokine ligand 2)
- CXCL1 (C-X-C motif chemokine ligand 1)
- ELL2 (elongation factor for RNA polymerase II 2)
- HCK (HCK proto-oncogene, Src family tyrosine kinase)
- ARID5A (AT-rich interaction domain 5A)
- SAA1 (serum amyloid A1)
- ANPEP (alanyl aminopeptidase, membrane)
- CCL2 (C-C motif chemokine ligand 2)
- IL2RA (interleukin 2 receptor subunit alpha)
- PTX3 (pentraxin 3)
- SERPINB4 (serpin family B member 4)
- IER3 (immediate early response 3)
- CCL5 (C-C motif chemokine ligand 5)
- PRRX1 (paired related homeobox 1)
- MAPKAPK2 (MAPK activated protein kinase 2)
- MTF1 (metal regulatory transcription factor 1)
- CCL20 (C-C motif chemokine ligand 20)
- CCL4 (C-C motif chemokine ligand 4)
- NR3C1 (nuclear receptor subfamily 3 group C member 1)
- HBEGF (heparin binding EGF like growth factor)
- OR4Q3 (olfactory receptor family 4 subfamily Q member 3)
- TGIF1 (TGFB induced factor homeobox 1)
- TNFRSF1B (TNF receptor superfamily member 1B)
- TRAF1 (TNF receptor associated factor 1)
- PDCD1LG2 (programmed cell death 1 ligand 2)
- GNA15 (G protein subunit alpha 15)
- PAG1 (phosphoprotein membrane anchor with glycosphingolipid microdomains 1)
- NR4A3 (nuclear receptor subfamily 4 group A member 3)
- SLC1A2 (solute carrier family 1 member 2)
- RGS3 (regulator of G protein signaling 3)
- ATF3 (activating transcription factor 3)
- ITGA2 (integrin subunit alpha 2)
- MAFF (MAF bZIP transcription factor F)
- ICAM1 (intercellular adhesion molecule 1)
- SERPINB2 (serpin family B member 2)
- DNER (delta/notch like EGF repeat containing)
- ITGB8 (integrin subunit beta 8)
- SOX11 (SRY-box transcription factor 11)
- CCL3L1 (C-C motif chemokine ligand 3 like 1)
- C8A (complement C8 alpha chain)
- LTB (lymphotoxin beta)
- CCL18 (C-C motif chemokine ligand 18)
- RGS16 (regulator of G protein signaling 16)
- CCL4L1 (C-C motif chemokine ligand 4 like 1)
- POU2F2 (POU class 2 homeobox 2)
- SLAMF1 (signaling lymphocytic activation molecule family member 1)
- IL15RA (interleukin 15 receptor subunit alpha)
- CXCL5 (C-X-C motif chemokine ligand 5)
- NGF (nerve growth factor)
- NRCAM (neuronal cell adhesion molecule)
- RHCG (Rh family C glycoprotein)
- MRGPRX3 (MAS related GPR family member X3)
- IRF6 (interferon regulatory factor 6)
- CD44 (CD44 molecule (IN blood group))
- PILRB (paired immunoglobin like type 2 receptor beta)
- CD274 (CD274 molecule)
- CASP4 (caspase 4)
- LILRA2 (leukocyte immunoglobulin like receptor A2)
- IL1A (interleukin 1 alpha)
- WNT5A (Wnt family member 5A)
- FCAMR (Fc alpha and mu receptor)
- ZNF281 (zinc finger protein 281)
- PDE4B (phosphodiesterase 4B)
- PITPNC1 (phosphatidylinositol transfer protein cytoplasmic 1)
- AQP9 (aquaporin 9)
- TNFAIP6 (TNF alpha induced protein 6)
- SGMS1 (sphingomyelin synthase 1)
- LILRA1 (leukocyte immunoglobulin like receptor A1)
- LILRB5 (leukocyte immunoglobulin like receptor B5)
- PDE4D (phosphodiesterase 4D)
- SRGN (serglycin)
- CA8 (carbonic anhydrase 8 (inactive))
- PLAUR (plasminogen activator, urokinase receptor)
- LILRB1 (leukocyte immunoglobulin like receptor B1)
- WNT2 (Wnt family member 2)
- PTPN2 (protein tyrosine phosphatase non-receptor type 2)
- FCRLA (Fc receptor like A)
- DIO2 (iodothyronine deiodinase 2)
- CXCL11 (C-X-C motif chemokine ligand 11)
- IL1B (interleukin 1 beta)
- TRAF3IP2 (TRAF3 interacting protein 2)
- CCL3L3 (C-C motif chemokine ligand 3 like 3)
- IL7R (interleukin 7 receptor)
- GZMB (granzyme B)
- PLK3 (polo like kinase 3)
- EBI3 (Epstein-Barr virus induced 3)
- RIPK2 (receptor interacting serine/threonine kinase 2)
- CCL4L2 (C-C motif chemokine ligand 4 like 2)
- RFX3 (regulatory factor X3)
- TNIP1 (TNFAIP3 interacting protein 1)
- GZMH (granzyme H)
- CCR7 (C-C motif chemokine receptor 7)
- INHBA (inhibin subunit beta A)
- CASP5 (caspase 5)
- TNC (tenascin C)
- CD55 (CD55 molecule (Cromer blood group))
- OSMR (oncostatin M receptor)
- CCN1 (cellular communication network factor 1)
- CD38 (CD38 molecule)
- MSX2 (msh homeobox 2)
- KREMEN1 (kringle containing transmembrane protein 1)
- SERPINB3 (serpin family B member 3)
- GPR84 (G protein-coupled receptor 84)
- SERPINE1 (serpin family E member 1)
- SLC22A4 (solute carrier family 22 member 4)
- NDP (norrin cystine knot growth factor NDP)
- FOXD1 (forkhead box D1)
- ADGRG2 (adhesion G protein-coupled receptor G2)
- PTGES (prostaglandin E synthase)
- CCL8 (C-C motif chemokine ligand 8)
